Disease: steroid inherited metabolic disorder
Species: Homo sapiens
Database: Alliance of Genome Resources disease annotations
Description: A lipid metabolism disorder that involves defects in steroid metabolism.
Identifier: DOID:1701
Synonyms: congenital errors of steroid metabolism; inborn errors of steroid metabolism; Steroid Metabolic Diseases, Inborn; steroid metabolism, inborn errors
Parent terms: is a lipid metabolism disorder
Child terms with annotated genes: congenital bile acid synthesis defect (6); congenital adrenal hyperplasia (12); glucocorticoid deficiency 1 (1); cytochrome P450 oxidoreductase deficiency (1); Antley-Bixler syndrome (2); cortisone reductase deficiency (2); MEND syndrome (1); 17-beta hydroxysteroid dehydrogenase 3 deficiency (2); Smith-Lemli-Opitz syndrome (2); X-linked ichthyosis (2); apparent mineralocorticoid excess syndrome (1); Familial Hypercholanemia (3)
Evidence codes: IAGP association of genotype and phenotype; IEA electronic annotation

Associated genes (2):
- SC5D (sterol-C5-desaturase): implicated, IAGP
- HSD17B7 (hydroxysteroid 17-beta dehydrogenase 7): implicated via orthology, IEA based on ERG27 (Sce)

Further genes annotated to more specific terms (33):
POR CYP7B1 AKR1D1 HSD3B2 SLC10A1 HSD3B7 STAR FGFR2 CYP17A1 CYP11B2 STS FOXP3 IGFBP3 CYP11A1 HSD17B3 HSD17B4 H6PD EBP IGFALS REN CYP21A2 DHCR7 AMACR TJP2 ABCD3
POLE MC2R BAAT HSD11B1 ACOX2 CYP11B1 HSD11B2 PAX6
